# HBP1 (HMG-box transcription factor 1)

Organism: Homo sapiens
Source: ChEA3 tissue library, breast
Content: genes co-expressed with the factor in samples of this tissue

Co-expressed genes (300):
YPEL2, KLHL24, ARAP2, ZNF350, CREBRF, DENND4A, CPEB3, ZNF14, YTHDC1, EIF4BP5, TP53TG3, NFATC2, ITGA2B, TP53TG3C, RP5-1163L11.2, SNX9, AC136352.1, DUXB, RP11-101K23.1, RPS28P1, ATP1B1P1, TP53TG3E, RP11-25I15.1, ENSAP1, KCTD9P4,
OR5BQ1P, RP11-676F20.2, AC009518.3, OC90, KLHL28, ZNF619P1, SIGLEC28P, DPPA5P1, SPANXN1, RP11-788M5.3, IGLVI-63, RPL30P10, BOLA3P2, RP11-1396O13.22, POTEB2, OR8B8, RP11-1281K21.2, EIF4EBP2P3, AC008265.2, TUBB7P, RP11-93K22.7, OR6C73P, DNAAF3, NWD2, OR3B1P,
RP11-232A1.2, KRTAP20-3, RP11-529A4.5, CTD-2033A16.2, RP11-560G2.2, RPL29P29, RP11-187E13.3, RP11-313I2.8, RP11-160C18.5, IRGC, OR2AS2P, AF146191.8, OR51G2, BORCS7-ASMT, HSPE1P1, OR5B10P, MAP3K2, RP11-266L9.4, KB-226F1.5, EI24P4, DNM1P17, RP13-150K15.1, WI2-88277B6.1, OR51A7, RP11-59D5__B.3,
RP11-419N10.6, RP11-414C16.1, RP11-568G20.2, OR2AS1P, OR8G2P, RP11-339D20.1, RP11-51L5.3, SMAP2, RP11-497J7.4, EPHA10, SSMEM1, CCNQP1, RP11-606M12.1, RP11-320J16.1, TBC1D3F, RP11-429P7.1, OR10T2, PLA2G2F, TUBB8B, AKR1B1P2, RPL17P12, OR2D3, COQ10B, RP11-592N21.1, OR5J2,
RP11-147B8.4, AC016831.6, RP11-177N22.2, RP11-160H12.3, PHB1P12, TRGVA, MGAT2P1, VIPR2, REXO1L10P, MYMK, CDX2, C18orf63, MRM3P1, GRIN2B, SAGE1, TOMM20P2, RP11-453D16.2, TRMT112P4, BZW1P1, CYP2C44, CPLX4, VN1R3, CYP3A7, AWAT1, RPL12P5,
RP11-747H12.7, REXO1L6P, HOXD10, RNF185, RP11-384C12.1, TP53TG3F, TPRX1P1, HNRNPA1P23, RP11-167P22.4, NMB, RP11-766H1.1, ARRDC3, CNN2P10, CTAGE10P, RP5-1049N15.2, ELL2P4, DENND4C, AC005779.2, CTAGE14P, RP11-113C12.8, NBEA, AHCYP7, POTEB, KIR2DS2, OR13D1,
TMEM167B, ID2, RP11-382A18.3, MTATP6P7, RP11-432M8.10, GUCA1C, ZNF277, GTF2F2P1, XKRX, PHB1P16, OR51J1, RASSF4, RP11-468N14.4, SMAD9, BTG1, RP11-143H17.1, AK9, RP11-578F21.3, COX6B1P1, KB-1562D12.2, ZNF254, TRBV24-1, RP11-296O14.1, RP6-191P20.3, KRTAP20-1,
NR1H5P, RP11-494K3.2, OLFM5P, SPANXN5, MAP2K1P1, PPM1A, RPS27P25, MED15P1, PATE1, RP11-268P4.2, GDAP2, WDR48, HNRNPCL4, RPS6P2, ZNF33B, TRBV11-1, TLR8, CYTIP, AHCYP5, APOOP5, RP11-407P15.1, CTB-49A3.1, RP4-724P12.2, MORC3, JMY,
GLP1R, NAPB, RP11-93K22.1, TRIQK, PSMC1P2, OR2K2, RP11-50O21.1, IGBP1, CYCSP53, ZBTB1, PRR30, AP000351.4, PNRC1, RP11-93H12.3, APH1B, MRPL57P6, SNRK, STXBP3, HSP90B3P, HMGB3P13, XRN1, ZMYM5, SOS2, RBM22P3, TESK2,
PMM2P1, PIK3CA, SNX18P10, POTEB3, GPBP1, KDM6A, HNRNPRP1, GABRQ, RPS24P14, NXPE4, RALGAPA1, CTC-527H23.1, HERPUD2, OMG, N4BP2L1, MYLIP, DNAJB14, RP11-307F22.2, ZNF962P, CICP17, GPR78, INMT, AFTPH, TANK, MTNR1B,
SERINC1, IQGAP2, ZNF845, FHIP2A, RP11-325K19.2, C22orf39, RP11-420H19.3, SEPTIN7P8, RP11-380D15.2, METTL14, ALG1L7P, STOX2, AP002414.1, ARL2BPP3, MKRN1, UBQLNL, RP11-436P7.2, SENP6, CTB-75G16.1, FNIP1, COG5, RNF13, CTD-2643K12.1, MPZL3, LYG2,
NCAPGP2, LMBRD1, RLN3, TUBB8, RARRES2P9, CRBN, RP11-277P12.6, ABI1, RPS3AP15, ZNF267, ZNF627, CDC42SE2, SPOPL, PBX4, CYP2A7P1, RAPGEF2, MXI1, ARHGAP12, PHF3, SP3, UQCRFS1P2, OR1AB1P, NDUFB4P11, MCHR2, PCNX1
